# gga-miR-429-5p

Organism: Gallus gallus
Source: miRDB v6.0
Method: targets predicted by MirTarget, scored from 50 to 100; a score above 80 is most likely real

Predicted targets, score 80 to 90 (42):
- ACTG1 (actin gamma 1)
- AKAP12 (A-kinase anchoring protein 12)
- ANO3 (anoctamin 3)
- AOX1 (aldehyde oxidase 1)
- C2CD5 (C2 calcium dependent domain containing 5)
- CCK (cholecystokinin)
- CEP55 (centrosomal protein 55)
- COL11A1 (collagen type XI alpha 1 chain)
- CPSF4 (cleavage and polyadenylation specific factor 4)
- DEAF1 (DEAF1 transcription factor)
- DPY19L3 (dpy-19 like 3 (C. elegans))
- EDEM3 (ER degradation enhancing alpha-mannosidase like protein 3)
- F2RL2 (coagulation factor II thrombin receptor like 2)
- FAM132A (family with sequence similarity 132 member A)
- FN3KRP (fructosamine 3 kinase related protein)
- GABRG2 (gamma-aminobutyric acid type A receptor gamma2 subunit)
- GORASP2 (golgi reassembly stacking protein 2)
- HMMR (hyaluronan mediated motility receptor)
- HOXA4 (homeobox A4)
- IFT20 (intraflagellar transport 20)
- KATNBL1 (katanin regulatory subunit B1 like 1)
- KCNF1 (potassium voltage-gated channel modifier subfamily F member 1)
- LOC121106448 (SLIT and NTRK like family member 2)
- ME1 (malic enzyme 1)
- MEIS1 (Meis homeobox 1)
- NRG1 (neuregulin 1)
- RETREG3 (reticulophagy regulator family member 3)
- RFC1 (replication factor C subunit 1)
- RFESD (Rieske Fe-S domain containing)
- RNF141 (ring finger protein 141)
- RYK (receptor-like tyrosine kinase)
- SBNO1 (strawberry notch homolog 1)
- SCYL2 (SCY1 like pseudokinase 2)
- SPAST (spastin)
- SPATA17 (spermatogenesis associated 17)
- STMN1 (stathmin 1)
- SYNCRIP (synaptotagmin binding cytoplasmic RNA interacting protein)
- SYT4 (synaptotagmin 4)
- VTI1A (vesicle transport through interaction with t-SNAREs 1A)
- WDSUB1 (WD repeat, sterile alpha motif and U-box domain containing 1)
- YWHAQ (tyrosine 3-monooxygenase/tryptophan 5-monooxygenase activation protein theta)
- ZCCHC7 (zinc finger CCHC-type containing 7)

Predicted targets, score 90 to 100 (10):
ARID4B CXCL14 ITGAV LPIN1 MOB3C MYH10 PRAG1 SLITRK1 TTC33 TTLL7

Transcript models since retired from RefSeq, score 80 or more (53):
- XM_001235260
- XM_004935478
- XM_004935624
- XM_004936544
- XM_004940500
- XM_004940501
- XM_004940502
- XM_004940505
- XM_004940506
- XM_004940510
- XM_004949410
- XM_015275556
- XM_015276090
- XM_015276092
- XM_015276440
- XM_015276442
- XM_015276873
- XM_015279902
- XM_015280557
- XM_015280558
- XM_015280559
- XM_015280560
- XM_015280562
- XM_015280799
- XM_015280800
- XM_015282751
- XM_015282752
- XM_015284620
- XM_015284621
- XM_015284622
- XM_015284623
- XM_015284937
- XM_015284938
- XM_015284939
- XM_015284940
- XM_015284941
- XM_015284942
- XM_015285648
- XM_015285649
- XM_015285651
- XM_015287341
- XM_015291624
- XM_015291625
- XM_015291638
- XM_015291647
- XM_015291650
- XM_015291664
- XM_015291670
- XM_015291675
- XM_015291720
- XM_015295126
- XM_015295127
- XM_417583
